# claustrum, right

Organism: Homo sapiens
Source: Harmonizome dataset Allen Brain Atlas Adult Human Brain Tissue Gene Expression Profiles
Set type: tissue
Association: gene-tissue associations by differential expression of gene across tissues
Measurement: gene expression by microarray

High expression (898):
CCN4, STT3B, IL7R, LXN, NUMB, TEX2, PRSS2, CD52, UBR7, C19orf12, TNNT1, GNAO1, SOST, GNB4, TPMT, WIPI2, TRAK1, SYNPR, NR4A2, CHMP3, BMAL2, RAB12, GPD2, EEIG2, NTNG2,
SORBS2, TRIM69, SFMBT2, RGS12, CDH12, STK32B, ISLR, LOC389332, ZNF280C, GALNT2, VEZT, NPHS1, UCMA, TNNI3, AMZ1, PLA2G4A, SOX5, MMP16, RASGRP1, MALL, RTN4RL2, STARD13, CDKL2, NUDT3, LOC729680,
TTYH3, PTGS2, LOC100131826, ZFP69, CLASP2, LOC730101, TBC1D13, ACOX3, ENOX1, KLF8, MAN2B2, FUOM, GNPTAB, SQLE, ATP9A, ZNF697, CSRNP2, QTMAN, KDM1B, GNG2, ZNF436, HHIPL2, DYNLL1, EXD2, TLCD2,
ADAMTS19, NR2F1, KIFBP, MEF2A, GAS2L3, STXBP5, LRRTM2, TMEM244, NAV3, GRIP1, RIMS2, THTPA, CES5A, PPP4R2, LYZL4, CPNE5, THEMIS, SLC17A8, FOXK2, LOC728739, SLITRK1, PCSK2, HBQ1, ADRA1B, UBQLN2,
TCEAL8, ITGA11, ARHGAP25, PRSS35, CPNE4, NPAS2, STARD4, LAIR2, CAB39L, TSPAN13, WNT2B, SPOCK1, NAF1, PIK3C3, MED15, OLFML2B, DCSTAMP, GALNT14, ACTR3BP2, ANXA1, BCAP29, AP2B1, PIP5K1A, APP, GASK1B,
BSN, NPY1R, MGAT5, OPRK1, KPNA1, PML, KIDINS220, SAFB, RNF11, HMGCR, LOC441455, HMGCS1, TRAPPC10, USP33, SMAP1, GNG4, GPR160, SOCS2, FERRY3, RNF38, PHYHIPL, ARFGEF2, JMY, CFD, SLC20A1,
CACNB1, SLC2A3P1, PPFIA2, PCDHB9, SEC24C, NKPD1, GDI1, MAZ, PXYLP1, ERC2, TNNT3, LOC646719, PRSS3P2, COG1, MED27, PPP3CB, MTMR12, TBCD, COMMD2, HBM, OSR1, BMERB1, KCTD16, MRPL49, GPR63,
FBH1, OTUD3, DUSP14, PPP2R5D, C6orf120, VPS50, ATP6V0A1, TBR1, PTPRS, TLCD4, GGN, EFNB1, RAB33A, STK32C, SNAP29, CBLN2, STAU1, CDK16, SLC30A4, SACS, TRAPPC6B, ARHGAP44, ZFP69B, RAD51D, FLRT1,
ARAP2, SNRNP27, AK5, AP3S1, PTPRK, ARID5A, NOL4L, OTUD1, YWHAE, CCDC112, EXOSC9, CLPS, ACTR3B, GNB1, GPATCH2, RRP7A, MOXD1, MBOAT2, ATG16L1, AKAP8, B3GAT2, ZNF84, CHST1, THY1, SWAP70,
NMT2, TPPP, RAB39B, HCG18, TEX47, SYN1, MAP4K3, ADCY7, LOC652276, NGRN, TMEM150C, CARM1, LETM1, TSLIG3A, RNASEL, TTL, PCDHA3, YPEL2, ZNF804A, TOMM20, CNOT4, TMEM169, KIRREL2, DACH2, YWHAB,
ARID4A, EDEM1, RBPMS2, HINT1, MYOM2, KCNQ3, CAPN13, SLC25A14, ARPP19, TENM3, FGF10, SORCS3, EXOC6, RLIG1, SKAP2, TSPYL1, PTPRU, DENND10, SETDB2, CINP, WDR47, PEDS1-UBE2V1, HABP2, UPRT, MAGI3,
SH3BP5L, MED21, FKBP1A, CEP162, MARS1, ZNF71, RASA2, PHACTR3, BEX3, CYB5B, SYNJ1, EPB41L4A, TRHDE, RBBP5, SREBF2, OPN4, GPATCH2L, DPYSL2, CADPS, SLC25A22, CDC42BPB, PCDHB11, GOPC, LCOR, CHST11,
FSTL4, CDC27, DENND6B, PPP6C, ZFYVE1, SAMD3, CCNY, JAK2, EIF1AX, ELMO1, JAKMIP2, ISLR2, SPTBN1, MAPK8IP3, KRT14, AKAP10, PPP1R1A, MAPK8IP1, SNTB1, DBR1, STUM, ZNF736, C2CD4C, TRPC5, EEA1,
AP1G1, HIVEP3, PANX1, ARMCX1, GUF1, SLC30A5, LTBP1, PDZRN4, TRPC1, SKP1, CFL1P1, C1orf52, RC3H2, R3HDM2, PPP2R5C, SRPK2, TBC1D22A-AS1, C1QTNF12, PRKCI, ARL17B, EGR2, SRSF9, MAPK9, DCUN1D1, PALM2AKAP2,
CCNH, TRAM2, SNX12, RANBP2, JAKMIP1, CRMP1, FGFR1OP2, NAPB, SNX30, LIPH, MSL1, NDC1, GSG1L, SMARCD1, WDR86, ARFRP1, LIN54, REXO1, STAT6, RNASEH1, VCPIP1, HDIP1, NPTX1, GABRA3, UBAP2L,
CACNA1E, XPO7, RYBP, RASGEF1C, L3MBTL1, SHB, RAB40AL, CTTNBP2NL, TNPO2, PCDHB14, TRAF5, DOK6, LAMTOR3, IL38, PP12613, PATL2, PIK3R2, YLPM1, YBX2, LMOD3, PTP4A1, DCTN5, NCAM1-AS1, ACTB, ZNF518B,
LOC100131360, DEAF1, ZNF639, NOLC1, RARRES1, PHTF2, LGI1, ERCC6, ZMAT2, NDFIP1, DSE, ANK2, TMEM86A, ANKMY2, TRIM37, TAMALIN, WDHD1, PTBP3, TMEM234, SOS1, CHERP, KCNMB2, RHOT1, TMEM200A, AZIN1,
ZNF277, ARL8B, ATP6V1H, ZZZ3, BLTP1, PABPC4, MN1, PCDH17, ATXN10, PCDH10, EIF4G3, LETR1, SYT7, STIMATE, AGPAT1, USP11, MRPL44, CNTN4, ZNF81, RAB40B, ZNF41, MAP2K4, JUND, DEMA1, CYB5R5,
DUSP3, ZNF317, PRELID2, SIN3B, DDI2, MISO1, SCG5, STX7, CYRIB, ST8SIA3, TADA1, RASA1, NR2F2, RIF1, FEM1B, JPH1, RNF150, MYADM, CFL1, LRRC39, RGPD4, SYT1, CCDC102B, SEPTIN11, MANSC1,
JMJD1C-AS1, GLT8D2, CUL5, B4GALNT3, VPS18, MTOR, CELSR2, IPO11, AGAP2, DUSP18, RPRD2, ERI2, FDFT1, RNF10, RHBDD2, GTF2H1, FOXH1, MBNL1, ZNF511, ZNF684, ATF6, ARHGDIA, FAP, TLK1, PRR14L,
TAOK1, CPLX2, DRD5, LNPEP, SLA, DIRAS1, UBE2E2, HPRT1, NUS1, LSM3, FIP1L1, USP12, FAF1, GUCY1A2, LINC00622, WDR5, ASIC2, FAM120A, SUB1, BHMT, SMCO2, SEPTIN3, RELB, XAB2, SNAP25,
PBX2, GATC, KATNIP, DUSP23, STXBP1, KIF13A, FAM222B, BCL2L11, RAB22A, LUC7L, TINCR, SARS2, RIOX1, EXOSC3, DHRS3, TRAF6, CPSF7, KREMEN2, FAM171B, TXN, ARMCX2, UBE3C, PPP2R2B, GRIPAP1, FABP3,
IGSF23, PCDHB13, RETREG1, PASK, PPM1F, NOB1, RFPL3S, HAPSTR1, CLIP3, ZNF37A, NWD2, MRPL37, TMEM183A, NFAT5, C16orf46, ELOVL2, USP43, FAM32A, PIP4K2B, NOP14-AS1, REXO4, ASTN1, STK38L, TBC1D22A, SLC39A3,
PPFIBP1, CCK, WASL, CPSF2, IPPK, EPHA10, FBXO11, SPHAR, ERO1A, SELENOI, TMEM181, HMGXB3, SMIM10L2B, OPTN, CAP1, NTAN1, ACAT2, PPARD, TMEM65, CDRT15P3, ARMC1, GNG7, FZD8, SNAI3-AS1, MTA3,
ZNF221, NCOA7, NNT, ATG16L2, TTC3, ARMC2, COL16A1, RHOBTB1, NAA30, FYTTD1, GABRA5, CEP89, MAP2K1, PAFAH1B1, WDR45B, ACER2, MEI1, SUMO3, LOC100133211, L1CAM, PCYOX1L, MIB1, TBC1D24, CHMP1A, PPP2CA,
LEMD3, MTCL3, NEDD4L, ZKSCAN3, LOC100289361, RPE, FKBP8, MSANTD3, LMO3, BDNF, PSPC1, TEDC2, LAYN, TACSTD2, MIA2, TSR1, UTP25, SLIT1, DNAJC10, PGK2, FAM20B, LOC100129831, RABGAP1, DLG2, WBP11,
RASA3, ATXN7L3B, TPD52, TRPC4, SOBP, LSAMP, FBXL2, GNAZ, ARFGAP2, ARRB1, EPS15, NLGN4X, SYNPO, YWHAH, RPS6KA3, SMARCA4, EVC, ANKRD13C, FAM209B, TUBA4B, ALYREF, TCEAL9, NSF, YWHAEP5, JRKL,
PPP1R7, BBS12, GALM, MAGI1, PHAX, METTL15, ARPC2, SERPINE2, FAM174B, TMEM217, CD47, SSBP3, ALDH8A1, BRD4, NDUFA5, FAM151B, ZNF106, PHLPP2, MCTP2, MAPK8, CNOT12, IFI6, PRKAR1A, FAM186B, EIF3H,
DDX6, CCDC171, LOC442113, TENM4, GLOD4, HNRNPH2, KHSRP, LTV1, ANKRD27, TPM3, REP15, PLEC, CALU, STYXL1, DBT, VPS26C, HEATR5B, RIPK1, STAM2, SATB2, MAGEB2, CTAGE11P, DZIP3, SIRAL1, CTXN3,
NPTN, KPNA4, THRB, FAM220A, ZNF658, MTX3, GNA14, TLNRD1, LINC01547, CPT1C, LINC01521, PPP1R12B, CEP164, SPATA24, ALMS1P1, HSPH1, MYH10, LINC02716, LURAP1, WDR82, DNAJC14, STK40, AGMAT, ATE1, MEAK7,
ZFP28, AP2A2, APC, LOC391722, UTS2B, TESC, TTLL10, WASHC5, TBC1D7, B4GALNT1, DDX10P2, EXOSC6, FLOT2, SGIP1, PANK3, SLC2A9, BEX4, ERC2-IT1, RUFY2, MASTL, ATP2B2, CSNK2A1, NHLRC1, RFC5, MPP2,
POLR2L, ZNF311, MBD2, ODF2L, BCL11B, NIN, KYAT3, VWC2, SEMA6B, TPP2, TCP11L1, LTO1, CBFA2T2, SCHIP1, MR1, CEP170B, CRTAC1, SORBS1, SERF1B, BEX1, ARGLU1, ECT2, UGDH, LINC01128, CEP63,
BCL2L13, APBA1, ADGRG6, ZRANB3, DMD, SERAC1, STAM, OR52E8, PHF14, RAP1GAP, UBXN2B, NUDT14, ATP1B4, C1QTNF4, FNIP1, PCDHB7, CNTN1, WNT8A, DPY19L2P4, CAMK2N1, GABRE, SGPP1, RAD54L, DNAJC7, TRUB1,
EPS8L1, CHST10, IP6K1, AP2A1, TBC1D32, KATNAL1, ASNS, KLF7, YWHAZ, SNAP91, LAMA4, SLC39A9, PSMB2, CTAGE15, CANT1, MAMDC2, PDCD6IPP2, B3GALT6, MINK1, CEP43, CEP57L1, PDE7A, WASF1, ZNRF4, HOMER2,
GNAQ, HHIPL1, LRP11, TAF5L, NLN, XKRX, ZBTB24, GNL3, ZFP64, KRT17, TRIM36, PIK3CB, ZNF346, TOR1A, GRAMD4, UBLCP1, GGTA1P, COPS9, TBXA2R, DNAJC6, UNC13B, DOCK9, CUX1, C9orf40, CHRNB3,
SLC43A2, VWCE, GAB2, NF1, BABAM2, CCDC157, PCDHB10, PTPRE, BZW2, PIK3AP1, FGA, LRRC24, OPCML, RRP7BP, GCNT4, ATP8B1, CLPSL1, NAA80, HGSNAT, GARIN1B, TNR, LOC441228, PPP1R9B

Low expression (682):
CSK, KCTD12, TRPM3, MKLN1, ELOF1, EEF2K, PCCA, ZBTB33, SLC25A39, YIPF6, FAH, SEC13, POLR2J4, GPR108, AKR1B1, DPP7, TFB1M, CLIC1, POPDC2, GAA, PNRC1, ACCS, MAP3K20, PAM, MSRB2,
DIS3L, FAAP20, C14orf132, TBC1D20, LOC100132644, LINC01205, MAGED2, TMBIM4, RAMP1, BRAT1, MAP2K2, C11orf96, ELAPOR2, DECR1, ECRG4, ZBED1, PPP1R14B, PRCP, CDS1, TMEM50B, LRCH1, ARHGEF10L, LOC100287525, GALNT7, CDK2AP2,
UBE2G2, TMEM94, AKR7L, DDIT4, FBXW4, NAP1L4, AUP1, FNDC5, YKT6, SPSB2, GALT, ABCF3, MGP, SNHG11, VOPP1, MRPL40, CAMK2N2, UNC119B, AKR7A3, RBKS, TPRA1, HADHA, ODC1, RBP1, PHB1,
TXN2, RBCK1, LMO1, SRGN, KRT10, NRG4, HM13, EML4, NINJ1, RACK1, LYPLA2P1, EIF3I, SESN2, TBC1D14, PARD6B, TFAM, CCDC28B, MYT1, ZNF207, MRPL22, THSD7A, PHOX2A, H4C16, ASMTL, TCEA2,
PREB, CD320, RADIL, PHLDA1, MIMS2, SULT1A1, SURF1, CCNQP1, ZSCAN1, HLA-DPB1, SLC25A28, NDUFV2, AKR7A2, TRNP1, TMEM147, RCN1, TUFM, SELENOK, DHRSX, RND2, ARHGAP45, RNF216P1, TIAM1, TPM2, CYC1,
NARS2, UBTD2, HLA-A, POLR1H, TAGLN, RBM42, B3GAT3, RNF216, ANKRD35, MRPL34, FHOD1, ECI2, DENND1B, LOC729859, MTND4P12, KRTAP10-1, EEF1AKMT1, STOML2, WDR91, WASH2P, PDE6D, MRPL23, PAG1, SCRN2, ISCA2,
POLDIP3, MKS1, PPP1R35, CHD4, SMIM20, ST7-AS1, CLK3, GCK, KLHDC9, CIAO2B, SBDSP1, HSD17B8, SLC2A1, OXA1L, BHLHE22, SUN5, SLC25A17, SLC22A13, CHCHD4, SKIC8, FRA10AC1, CCHCR1, GATD3, PPA2, APH1A,
RPLP0P2, MRPL32, FAM89A, ALDOC, MACROD1, AIFM3, MTHFS, NPM1P39, CRIP1, CCS, RORA, SHARPIN, GRINA, REPIN1, CFAP184, KANSL1-AS1, GALNT13, SELENOM, FCN3, MRPS31, PIGY, SWI5, SLC25A15, CDC26, ACAA1,
E2F6, UTS2R, MST1, UST, RHBDL3, RERE, MRPL58, LRRC75B, ATF6B, COG4, DNPEP, TIMM21, CIAO2A, HEXA, TRO, FCRLB, C1R, RANBP3, ECI1, H3-3A, RPS19BP1, GP9, MCC, YAE1, CD81,
ABHD10, RELL2, SPART, ERICH1, ATP6V1G1, TRAPPC12, PC, CDK4, CZIB, CLDN5, MRPL39, MAT2A, LONP1, NLGN1, UNC119, KCNH2, SLC25A38, MLH1, GABARAPL2, SNAPIN, HLA-B, CTIF, EIF3IP1, AUH, BET1L,
STIP1, DTNBP1, ZNF322P1, PRDX2, FABP5, TMEM132E, EI24, GPX4, SF3B2, MRPL36, CCDC12, TRMO, LYPLA1, DXO, MPV17, CYP4F12, LOC729305, RNF115, MKNK1, GPR148, COPE, ARMCX6, SNORA70, SQSTM1, ARHGEF39,
PIN1P1, TRMT112P6, MAGOH, ATPAF2, CACNA2D2, PIGH, GPR158, HARS2, MTG2, TPCN1, SLC15A4, DOLK, SLAMF1, RPS5, PEX39, PGLS, SAMM50, DGCR6L, SELENOF, ARL5A, SLC25A2, PAAF1, ASB15, CSDC2, METTL24,
ADPRS, CFH, LINC00265, RPLP0, FBXL5, ACTA2, DHRS1, OGFOD2, NAAA, PRMT1, PRPF6, GOLGA5, SLC29A1, PRPSAP1, NPVF, COMMD3, IWS1, RPSAP9, HPS4, SDHAF2, GPAT3, AIP, LOC100133920, PLRG1, IDH3G,
RGS6, ANKRD54, FBXO22, RGN, DPP6, SP5, SPAG9, LPL, GNPTG, CHKB, SPATA31E1, NR1H2, FAM216A, TTLL3, MSRB1, PTPN21, ANKRA2, SPAM1, KCTD8, EXOG, RSRC1, MOSPD3, FAM135B, METRN, ENHO,
RHOT2, POMGNT2, GPS1, NUBP1, CEP20, ZNF267, HEXIM1, EPHA6, LIG1, PDIA4, GPX3, RPL10L, TRIM47, ABCA10, ANXA2P3, HEATR6, CAPN7, RGS7, IFT43, ERVW-1, TNS3, MRPL53, GOLGA2P11, RPL10, R3HDML,
AKAP9, RPL3P2, RTN4, PI4KB, GCDH, PCNA, TCTN3, TRPC4AP, ACY1, HDAC6, RPL22L1, GPR161, SLC22A5, PRXL2C, RERGL, PAXX, IRF2BP2, TTC21B, IFRD1, GSTT1, ATP13A2, SIRT3, SLC38A10, RPF2, SPACA6,
NFKBIA, TMEM222, SFXN4, MICALL2, USP13, PSMG4, LPAR2, TRUB2, UBC, SETD4, ERMARD, ZNF12, AKR7A2P1, KDM3A, PGD, CCDC91, TMEM41A, ITGB3BP, PARL, EMP1, OR51G2, RELA, RPL19, LOC100129138, HILPDA,
BUD23, TIMMDC1, BOLA1, EMC4, RPS23, TSC22D4, BACC1, ASGR2, PRKY, CDK5RAP3, IGDCC3, SRSF7, RAD54B, LSM10, SLC9A8, EBPL, CDK2AP1, DTNB, HYI, MRPL10, EDARADD, HINT2, MPG, SNRPA, KLHL27,
RPGR, CCNO, BTF3, FFAR4, MYG1, FRAT1, SNRK, WARS2, NFKB1, CTSL, CLU, ENO1, DGCR6, NALCN, RANGRF, LOC148430, TMED1, SLC61A1, NDUFS8, ILF3-DT, BTF3P11, HMGN2P46, INHBA, STAG3L1, BAZ2A,
PARK7, GJA4, ZEB1, TMEM134, CAMTA1, INPPL1, PEMT, RNPEPL1, DNAJC3-DT, MST1P2, GRK5, ING1, GGA2, LRRC58, SNHG17, AMPD2, DENND2B, CT55, CTBS, HSD17B10, SUPT20HL1, SART1, PRG3, SPPL2B, SLC25A11,
SLC16A6P1, SART3, COPS6, UNC13C, CXCL5, LOC124685, THAP4, TCF15, DDOST, FAIM2, GIGYF2, SLC9A7, ASIC1, NAE1, PLA2G6, WDR77, ARID3B, CCDC50, COQ4, CAPS, MUS81, SDHB, MRPL18, SPECC1L, NTHL1,
SALL2, AURKAIP1, CCNL1, GPR153, FBXL4, KAZN, TPGS1, MFF, HMGB2, PLA2G5, DMTF1, GEMIN4, CCDC9B, HACL2, CDH7, SNRNP200, RASSF4, ADAMTS5, NSRP1, LOC649305, SPOCD1, EEF1D, NPR1, HRAS, NDUFA7,
KLHL5, PELP1, ABHD17AP4, PRH2, S100PBP, PGAM2, PPIL3, SCLY, RBM23, CCT3, H3C1, SPNS1, LAP3, RASGRP2, BAALC-AS2, ENKD1, SRA1, MGMT, SLC5A6, ASPRV1, CTBP2P4, COL7A1, MTX1, GTF3C3, RPL13AP20,
WDR59, DENND5B, GTF2A2, SLC29A4, GPAA1, LOC151174, FAM90A1, DCXR, NIBAN1, ZFAND2B, MRPS18A, PTH1R, MRPL43, FBXW5, CAMK2G, GRHPR, TK2, CASP4, GOLGA2P5, TMEM259, MSANTD4, B4GALT4, CMC1, ATP13A1, DDX11,
LOC401913, RPS3A, CIRBP, OSTCP1, PARN, AGAP11, FH, TRAPPC4, LAMTOR5, WASH3P, POLR2E, SMARCC2, CCDC88B, NSUN5P1, GOLGA6C, KLHL29, ERCC4, DDX11L5, UBXN1, UGT2B28, H3-3B, SEC14L1, CXXC4, PRELID1P1, SLC22A17,
CEP112, SAP18, TIGD2, GAREM1, WRNIP1, XKR6, SLC37A1, CCNB1, MCRIP2, COMMD4, PYGB, LOC439951, MYH11, ZSCAN29, METTL25B, SF3B5, KIF2C, MRPL38, TDRD6, ATP5PDP3, RPSAP52, INTS7, BRI3, EVI5, KLHL32,
MSRB3, DHRS7, OGDHL, EIF2B5, LBX1, PROCA1, C14orf119, LOC440311, PWARSN, CPXM2, RUBCNL, TSHZ1, SLC27A3, PSD2, PTGER4P2-CDK2AP2P2, SLC41A3, SPARC, METAP2, MGA, RPS19, BTG2, PRRT4, TRIB2, DHRS13, PPA1,
CEP192, MSMP, PGM1, YBEY, VSIG4, STK26, DNAH17
